Organism: Homo sapiens
Source: Enrichr library Rare Diseases AutoRIF ARCHS4 Predictions
Set type: genes associated with a disease
Resource: https://amp.pharm.mssm.edu/geneshot/

Genes (200):
ACTN1 ADAM9 ADAMTS2 ADAMTSL1 ADCYAP1R1 ADD1 ADGRA2 AEBP1 ANGPTL2 ANXA5 ANXA6 APP AQP1 AQP4 ARHGAP31 ARHGEF17 ARSJ ATP2B4 B3GNT9 BACE1 BCAN BMP1 C1orf198 C1QL1 C1QTNF5
CALD1 CALU CAV1 CAVIN1 CAVIN3 CCDC80 CD151 CD248 CD59 CD63 CD81 CD99L2 CDH11 CERCAM CHPF2 CHST3 CKAP4 CLIC4 CLIP2 CLU COL16A1 COL1A1 COL1A2 COL4A2 COL5A1
COL5A2 COL6A1 COL6A2 COL6A3 COPZ2 CPE CREB3L1 CRTAP CRYAB CSPG4 CSRP1 CST3 CTIF CTSA CYB5R3 DAAM2 DCLK2 DDR2 DENND5A DKK3 ECE1 ECM1 EFEMP2 EHD2 EMILIN1
ENG EVC FAM114A1 FAM168A FAM20C FBLN5 FBN1 FGF1 FIBIN FKBP10 FKBP9 FN1 FRMD6 FSTL1 GAS6 GNA12 GNAI2 GNG12 GPC1 GPRC5B HEG1 HTRA1 IGFBP6 IGFBP7 ILK
IRAG1 ITGB1 ITM2C JCAD KCNJ10 LAMA4 LAMB2 LAMC1 LAMP1 LAMP2 LGALS1 LIMS2 LMNA LOX LOXL1 LOXL2 LPAR1 LRP1 LTBP1 LTBP2 MAP4 MLC1 MMP14 MMP2 MRAS
MRC2 MRGPRF MTSS2 MXRA7 MXRA8 MYL6 MYL9 MYLK NACC2 NDST1 NFIX NT5E NUCB1 OLFML2B PALLD PAMR1 PARVA PCDHGA12 PCDHGC3 PCOLCE PDCD1LG2 PDGFRB PDLIM7 PHLDB1 PLIN3
PLOD1 PLXNB3 PMP2 PMP22 PRRX1 PTTG1IP PXDC1 PXDN QKI RAB11FIP5 RAB31 RCN1 RCN3 RHOA RHOC RNH1 RRAS SCARA3 SCARB2 SCARF2 SDC3 SDF4 SEC61A1 SELENON SEPTIN2
SERPINH1 SLC39A13 SMPD1 SORBS3 SPARC SPOCD1 SRPX SSC5D SYDE1 TAGLN TGFB1I1 TIMP2 TNC TPM4 TPP1 TRAM2 TSC22D4 TSPAN4 TTYH3 TUBB6 VASN VEGFC WDR1 ZBTB47 ZCCHC24

Gene set: Malignant Teratocarcinosarcoma
